Set: microtubule
Species: Homo sapiens
Database: Harmonizome dataset COMPARTMENTS Text-mining Protein Localization Evidence Scores
Description: Any of the long, generally straight, hollow tubes of internal diameter 12-15 nm and external diameter 24 nm found in a wide variety of eukaryotic cells; each consists (usually) of 13 protofilaments of polymeric tubulin, staggered in such a manner that the tubulin monomers are arranged in a helical pattern on the microtubular surface, and with the alpha/beta axes of the tubulin subunits parallel to the long axis of the tubule; exist in equilibrium with pool of tubulin monomers and can be rapidly assembled or disassembled in response to physiological stimuli; concerned with force generation, e.g. in the spindle. (Gene Ontology, GO_0005874)
Set type: cellular component
Association: protein-cellular component associations from automated text-mining of biomedical literature
Measurement: association by text-mining

Genes (1093):
MAPT, TUBA1A, MAP2, MAP4, DCTN1, MAP1B, KIF11, CLIP1, AURKB, BUB1B, STMN1, CENPE, DNAH9, SPAST, HDAC6, YWHAQ, CALM1, CALM3, CALM2, COA8, NUMA1, DCTN2, PLK1, PAFAH1B1, CDK1,
PCNT, CNTLN, DYNC1H1, CKAP5, DCX, KIF2C, DNAH14, DNAH12, DNAH5, TPX2, BUB1, MAPRE1, TTL, KIF4A, PTPA, NDC80, MAP6, CCNB1, KIF1A, DNAH8, APC, STMN2, NGF, KIF23, KIF5B,
RASSF1, FMN1, INCENP, KIF2A, CLASP2, CDK5, CDC42, TPPP, DNM2, MYO5A, CDC20, TP53, MACF1, RAC3, RAC1, BUB3, KIF3A, TUBB, CHFR, MARK2, MAP7, CLASP1, GSK3B, MAP1S, KIF15,
KIF17, AKT1, MAP1A, NUF2, DYNLT1, ZW10, DLGAP5, VPS72, DYNLL1, VCL, TACC3, BIRC5, NDEL1, KTN1, KIF18A, NIN, DCLK1, INS, BICD1, JUN, IQGAP1, KIFC3, ADNP, NEDD1, KNL1,
SIRT2, MARK4, KIF3B, PRC1, SRC, STMN4, TUBB2B, MAPRE3, CASP3, CSN1S1, KIFC1, SYP, DPYSL2, CENPF, STAU1, TF, KATNA1, MC1R, DST, KIF5C, TBCE, MBP, HSP90AA1, MARK1, CEP135,
CENPC, KIFAP3, FN1, MIS12, HTT, SPC24, NEFM, SERPINE2, SEPTIN5, CDC25C, SKA1, TBCB, SPAG6, PLK2, ARL2, ARHGEF2, KIF5A, ACTG1, CA4, KIF20A, TUBB2A, ALB, ESPL1, GABARAP, TBCD,
PHF1, TUBGCP4, HMMR, ANLN, CCP110, PARD6A, BCL2L11, ENO2, CAMSAP3, ZWILCH, NDUFB11, ACTB, TUB, CEP192, NOCT, RACGAP1, NEFH, GAS2, KIF1B, ALPP, TUBD1, DIAPH3, PTMS, PPP2CA, SPC25,
TUBA1C, EML1, ALPG, TAOK1, ALPL, RAB8A, AURKA, TBCA, SGO1, HSPA4, TUBE1, TUBA4A, PLK4, MAPRE2, KIF13B, KIF3C, RAN, H3-7, CEP290, CTTN, CDK5RAP2, RAC2, H3-3B, H3-3A, NUSAP1,
KLC3, ABCB1, STMN3, PXN, MAPK8, NME3, CENPT, CDCA8, STK11, CPAP, KIF2B, FEZ1, SYN1, GPHN, MAST2, ANK1, TUBGCP2, NME4, BAX, DIAPH2, PPP4C, NUDC, MGAM, BLOC1S2, KIF14,
TACC1, PACRG, DISC1, ZWINT, SNORA29, SEPTIN7, KIF7, FYN, SKA3, KIF1C, TUBB6, TRIP11, CIB3, EGFR, GFAP, CENPH, BCL2L1, BCAS2, RAB11A, BBS4, PAK1, PTTG1, MYLK, HAUS6, IFT54,
FIGN, CDC14A, SSNA1, EEA1, RAB27A, MTOR, PDE4DIP, CRYAB, EZR, HAP1, ODF2, BRCA1, ARL3, TRIM54, KATNB1, SYBU, NEK2, GTSE1, TEKT2, CDH1, WHAMM, GAN, ACP3, IFT88, KIF22,
PARP1, MAEA, VPS4A, KLK3, HRAS, APP, FMN2, KLC2, TTLL1, CDK2, CENPA, HOOK1, CRIPT, PPP1CC, FKBP4, TUBB1, OFD1, RASSF10, GAPDH, MAST4, DES, TACC2, KIF21A, NME2, FTH1,
MSN, APOE, POMC, FTL, ERBB2, TFRC, PPP1R12A, CAV1, RASSF7, CENPS, LRRK2, TTLL6, NMS, RDX, KIF18B, TPM1, BDNF, CEP57, CNTROB, SPART, KIFC2, LAMP1, CDKN1A, FYCO1, SKA2,
NR3C1, TNF, MTUS2, PPP5C, PPP1R7, GJA1, TUBA8, TTBK2, S100B, DYRK1A, NEK7, MAP7D3, CEP97, PLEK, CSPP1, PPP3CB, CAMSAP1, DRC4, TXNL1, IGHV1-2, LIMK1, AGTPBP1, SHH, TSN, RHOT1,
KLHL2, STRBP, TIAM1, PPP3CA, KIF16B, PPP1CB, TBCC, PPP6C, PPP3CC, FAM161A, PPP1CA, WNT8A, TOP1, PPP2CB, LRPPRC, DNM1L, CKAP4, PKN1, ACHE, KIF27, BCL2, CEP70, GSTA3, ESR1, GSTA2,
GSTA4, APC2, GSTA1, ECT2, KIF9, TUBG1, MID1, PPEF1, FTCD, JAKMIP1, TJP1, MARCHF7, GSN, AXIN1, ARPC4, CDH2, CDKN2A, CLIP3, ARHGAP1, TGOLN2, SUN1, SPAG5, CKAP2, ARL13B, NME7,
GOLPH3, BBOX1, TRIP10, CTNND1, VHL, PRKN, PTPRN2, SACK1D, MZT1, CEP152, CARD6, SLC25A16, KIF26B, ACTR1A, GAS2L3, SPAG16, BICD2, SGO2, IFT52, DYNC1LI1, ARHGEF4, RSPH9, AVP, TH, STIM1,
HAUS8, EPB41, ADCY2, PIGR, DYNC2H1, DIAPH1, SLK, CC2D2A, KRT18, MLPH, EEF1A1P6, DVL1, DYNLT3, NEK9, TAGLN3, TTBK1, VEGFA, TTLL7, ARL5B, MKS1, CASP8, EML2, TRIM60, ARL8B, ATL1,
XPO1, RSPH4A, BNIP2, MYO10, HIF1A, MYO6, CENPL, EML5, SPDL1, CAMK2G, GRB2, CENPQ, DBN1, NOTCH1, CETN2, CD44, ROCK1, PTPN3, MARK3, KIF4B, ABCC3, DSP, HYDIN, KIF25, TRIM55,
FGF2, LMAN1, ANXA5, SEPTIN9, GAS2L1, PTCH1, RPGR, TEKT4, PRNP, KRT4, ELP3, TBCCD1, MID2, BHLHE23, CD79A, PCM1, BBS2, DEPDC1, CHEK1, BRWD1, NSF, PTEN, CAPN7, KIF13A, TAC1,
BECN1, AQP2, AKAP9, MAPK14, RASSF5, MITD1, AR, IL1B, KRT8, PLAA, MAD2L1, HOOK2, TUBGCP3, CD177, RAE1, AGBL4, PPP1R9B, RAB6A, RANBP1, SEMA3A, CYLD, TSPO, SPIRE2, TUBA1B, MYL12A,
SHROOM3, TTLL8, ZNF207, CENPB, HDAC9, PIN1, KATNAL1, TTLL4, EML4, MOB1A, MX1, RAD21, NINL, PFKM, STOM, CAPN6, HAGH, PLS1, AURKC, CENPN, CENPW, MAD2L1P1, OSBPL10, CYB5R3, RANBP10,
CDH5, KIF24, INF2, CHAT, TEKT1, GDA, USP9X, MAP3K12, PTH, SNX15, NUMB, MAPK9, TTN, TROAP, WDR44, CHGA, C5AR1, IFT172, DCTN4, ABCG2, PLAAT4, PSEN1, ATN1, RAB1A, RANGAP1,
PBXIP1, FOXJ1, CCNB2, NF1, MAP6D1, KRAS, SMC4, ANK3, YIF1B, STK25, KIZ, GCG, NSL1, SNPH, KLHL13, INVS, UBE2K, VTA1, RP2, PFN1, ARL8A, HSPA8, PAK4, KLHL9, PAK5,
NELFB, ODF1, SKP1, CEP170, TPPP3, MTUS1, PABPC1, ITCH, ABCB11, SST, ATXN3, CCND1, STARD9, NPHP4, GRIN2B, ZYX, TRIM36, CEP120, LEFTY2, SPAG1, TRIM63, GALC, EEF1A1, ARF6, CEP131,
BOD1, MYO5B, KRIT1, CCT5, EML3, HNRNPA2B1, MAP9, LCA5, FLNA, FMNL1, STAT3, LAMP2, TXN, EPS15, MPEG1, DECR1, GLG1, PKD2, GPR162, CCDC39, FASLG, MKKS, CNP, MAST3, FOS,
PLA2G1B, PPP4R1, KIF20B, PTPN11, NPS, RAB1B, SYNE1, LMNB1, ASPSCR1, ATP11A, TMEM67, MAPK13, DSN1, CHKA, NEK3, ANK2, ARF1, ODAD1, SLC10A1, PVALB, PKM, CTSD, RANBP2, NUAK1, MAN2A1,
WAS, PASK, CEP43, FSCN1, RELN, GLI1, DMD, IFT81, NOS3, NAT14, MNS1, WASH7P, DYNC1I2, CSE1L, PLA2G7, OGT, WASH6P, MAPK1, AGAP2, WASHC1, LRP2, CUL9, CAST, STK39, TRAF3,
FAM161B, KANK1, LEFTY1, MAG, TTLL9, KLHL42, TTLL11, RABGAP1L, CCSER2, STK3, MEFV, CSN2, PHLDB2, CEP164, ERC1, CDK4, PFN4, RUNDC3A, VAMP4, SMO, DPPA2, NEK11, WEE1, GLB1, CAVIN1,
ILK, NEK6, MAP2K1, MAP10, STAU2, PFDN6, INA, SEPTIN2, NEK1, TPH1, TUBG2, LRPAP1, CDC27, KIF21B, CSNK2A1, AFDN, GLI2, UHMK1, ZFYVE26, PIN4, ADNP2, ZNF133, CCT8L1P, USP54, GUK1,
CCT8L2, TBC1D8, ZNF607, TPT1, PFN2, ZHX2, GBP1, SPAG4, MARCHF10, SLAIN2, CCDC50, DAPK1, FKBP5, RPGRIP1L, MISP, CASP9, ICAM1, CCDC62, RAP1A, DNTT, NF2, FOLH1, DPYSL3, NDE1, CBL,
NBL1, IGF1, PPL, STK26, SYK, TPI1, ELAVL4, GUSB, TRAK1, SAR1A, B3GAT1, ERP44, FHDC1, CAMK2A, CEP162, VWF, FGF1, DGAT2L6, WNT11, KIF12, ATR, UXT, DYNC1I1, BCHE, SOD2,
CEP170B, APOLD1, MYO19, PRKAR2B, MZT2A, MZT2B, CCDC8, USP8, DLG1, CDK2AP2, RAB27B, FMR1NB, DAAM1, RTRAF, H3-5, MDM2, NRAS, AQP1, CASP7, ATM, SRRM1, CBY2, DCDC2, SQSTM1, CALB1,
NUBP1, OSBP, SUCLG2, EVPL, INSR, FAM110A, FAM110B, PTPRD, CALCA, EFHC1, TRIM58, ASPM, CFTR, NES, IFT20, IGF2BP1, NAT10, CSNK1D, CENPU, GOLGA4, CHAMP1, PKLR, FBXW7, UBE2Q2, TRPV1,
MVP, HCK, DYNLT4, TGFB1, GPR108, MTMR11, SI, SPAG9, CREB1, FMNL3, HLA-DPA1, KNG1, NUBP2, CUL7, KIDINS220, PLK3, TNFSF10, STX4, ITGAM, DOCK7, PPP4R4, RAPGEF3, SAV1, RPS6KB1, SSX2IP,
RANBP9, ARF3, ACTN2, OBSL1, RHO, COBL, STRA13, IGBP1, VASP, GAS2L2, FNBP1L, APBB3, SEBOX, PTGS2, MAP3K10, TAT, H2AX, SLAIN1, KCNA5, CD63, YBX1, MPP2, GAP43, NEFL, SNTN,
EXOC6, HGF, ERCC1, NEXN, OLA1, LDLR, CLIP2, LSM7, TUBA3C, TUBA3D, ATG5, RP1, RAB43, IGKV1-17, PPID, CCDC13, CDC50CP, HK1, PLXNB1, PLEKHA7, IGF2R, CNN1, RAB3D, SLC25A26, CEP126,
CAT, SDF4, UBE2S, CCDC40, AMER2, CETN1, DYNAP, RHOD, CKAP2L, ODC1, FMR1, RAPH1, SPICE1, PDCL2, CACYBP, DCDC1, NFKBIA, CPEB1, CIB1, ULK4, PIWIL1, SPAG8, AMT, PSORS1C2, TRMT1,
INSC, GPR176, RUVBL1, IFT74, SF3A2, ANO5, SIVA1, USP4, MAPK6, FDFT1, IFT43, FRMPD2, BBS1, BOLL, NME5, EVL, CRMP1, VPS11, ODAD2, WDR35, ODAD3, PPFIA3, YIPF5, PAK2, FADS1,
DPM1, COLEC12, PPFIA1, NMT1, RAB11B, CNOT1, GTF2IRD2, CCT6A, IFT140, CCIN, CYTH1, POTEI, ACT, POTEF, FERMT2, GORASP2, CCT4, CEP72, FERMT1, ACTG2, RING1, CEP41, ZFTRAF1, NUDCD3, ACTA2,
TNPO1, ANAPC16, DSTN, GTF2IRD1, GRM1, TBL1XR1, SSTR3, PTPN13, STK4, PRP4K, PINX1, TEX14, TLK1, MAP4K5, RABEP1, THOC7, AKAP1, IFT122, KHDRBS1, DAND5, CHL1, PRKD3, DMPK, ARG2, MGAT5,
CELSR3, GPI, CLDN11, PDXP, KNTC1, NDRG1, CCNA2, CAMKK2, SMC1A, WNT5B, CYCS, PANX2, STAC, FTMT, UBIAD1, WAPL, FSCN3, ERG, TXNDC9, SPIN1, TRAPPC9, ARHGEF7, FSCN2, RGPD3, UBE2D2,
KAT2B, SCIN, RPS6KA1, TMOD4, SHD, TIMP1, CALB2, USP7, GOSR2, TMPRSS11D, PTS, SERPINB6, MAP3K11, RTN1, PTBP1, GRM5, REEP5, LSM14A, ICMT, NCBP1, ARR3, TPR, MTAP, MGAT4C, TYMS,
MLLT1, H2AJ, H2AC14, H2AC7, H2AC17, H2AC12, GTF2I, H2AC11, MACROH2A2, H2AC8, H2AC4, H2AZ2, NUP107, H2AB1, G6PD, H2AB2, PTGS1, MACROH2A1
